increased poly(A) tail length
Schizosaccharomyces pombe, PomBase single-locus phenotype annotations

A phenotype in which polyadenylated RNA molecules have poly(A) tails of that are longer than normal.

Identifier: FYPO:0002931
Synonyms: increased polyA sequence length; increased polyA tail length; long poly(a) tails
Parent terms: is a abnormal poly(A) tail length

Genes whose perturbation gives this phenotype (4):
- red1 (protein Red1): red1delta (deletion, gel electrophoresis) PMID:24210919
- mtl1 (exosome RNA helicase subunit Mtl1): mtl1-1 (amino_acid_mutation, Not assayed or wild type, gel electrophoresis) PMID:24210919
- rrp6 (exosome 3'-5' exoribonuclease subunit Rrp6): rrp6delta (deletion, gel electrophoresis) PMID:26670050; rrp6delta (deletion, gel electrophoresis) PMID:24210919
- pab2 (poly(A)-binding protein Pab2): pab2delta (deletion, gel electrophoresis) PMID:17213188; pab2delta (deletion, gel electrophoresis) PMID:20129053; pab2::ura4+ (disruption, Null, gel electrophoresis) PMID:24081329
